acquired immunodeficiency syndrome
Mus musculus, Alliance of Genome Resources disease annotations

A Human immunodeficiency virus infectious disease that results in reduction in the numbers of CD4-bearing helper T cells below 200 per microliter of blood or 14% of all lymphocytes thereby rendering the subject highly vulnerable to life-threatening infections and cancers, has material basis in Human immunodeficiency virus 1 (Lentivirus humimdef1) or Human immunodeficiency virus 2 (Lentivirus humimdef2), which are transmitted by sexual contact, transmitted by transfer of blood, semen, vaginal fluid, pre-ejaculate, or breast milk, transmitted by congenital method, and transmitted by contaminated needles. Opportunistic infections are common in people with AIDS.

Identifier: DOID:635
Synonyms: acquired immune deficiency; Acquired Immune Deficiency Syndrome; Acquired Immuno Deficiency Syndrome; Acquired Immunodeficiency Syndromes; acquired immuno-deficiency syndromes; acquired immunologic deficiency syndrome
Parent terms: is a human immunodeficiency virus infectious disease; is a Slow Virus Diseases
Evidence codes: IEA electronic annotation

Associated genes (35):
- Abcb1a (ATP-binding cassette, sub-family B member 1A): implicated via orthology, IEA based on ABCB1 (Hsa)
- Abcb1b (ATP-binding cassette, sub-family B member 1B): implicated via orthology, IEA based on ABCB1 (Hsa)
- Arhgap44 (Rho GTPase activating protein 44): implicated via orthology, IEA based on ARHGAP44 (Hsa)
- Bst2 (bone marrow stromal cell antigen 2): implicated via orthology, IEA based on BST2 (Hsa)
- Ccl4 (C-C motif chemokine ligand 4): implicated via orthology, IEA based on CCL4 (Hsa)
- Cd209a (CD209a antigen): implicated via orthology, IEA based on CD209 (Hsa)
- Cd209b (CD209b antigen): implicated via orthology, IEA based on CD209 (Hsa)
- Cd209c (CD209c antigen): implicated via orthology, IEA based on CD209 (Hsa)
- Cd209d (CD209d antigen): implicated via orthology, IEA based on CD209 (Hsa)
- Cd209e (CD209e antigen): implicated via orthology, IEA based on CD209 (Hsa)
- Cd4 (CD4 antigen): marker via orthology, IEA based on CD4 (Hsa)
- Cd68 (CD68 antigen): marker via orthology, IEA based on CD68 (Hsa)
- Cd8a (CD8 subunit alpha): marker via orthology, IEA based on CD8A (Hsa)
- Ercc2 (excision repair cross-complementing rodent repair deficiency, complementation group 2): implicated via orthology, IEA based on ERCC2 (Hsa)
- H2-D1 (histocompatibility 2, D region locus 1): implicated via orthology, IEA based on HLA-A (Hsa)
- H2-K1 (histocompatibility 2, K1, K region): implicated via orthology, IEA based on HLA-A (Hsa)
- H2-L (histocompatibility 2, D region locus L): implicated via orthology, IEA based on HLA-A (Hsa)
- H2-Q1 (histocompatibility 2, Q region locus 1): implicated via orthology, IEA based on HLA-A (Hsa)
- H2-Q10 (histocompatibility 2, Q region locus 10): implicated via orthology, IEA based on HLA-A (Hsa)
- H2-Q2 (histocompatibility 2, Q region locus 2): implicated via orthology, IEA based on HLA-A (Hsa)
- H2-Q4 (histocompatibility 2, Q region locus 4): implicated via orthology, IEA based on HLA-A (Hsa)
- H2-Q6 (histocompatibility 2, Q region locus 6): implicated via orthology, IEA based on HLA-A (Hsa)
- H2-Q7 (histocompatibility 2, Q region locus 7): implicated via orthology, IEA based on HLA-A (Hsa)
- H2-Q8 (histocompatibility 2, Q region locus 8): implicated via orthology, IEA based on HLA-A (Hsa)
- H2-T23 (histocompatibility 2, T region locus 23): implicated via orthology, IEA based on HLA-A (Hsa)
- Ido1 (indoleamine 2,3-dioxygenase 1): marker via orthology, IEA based on IDO1 (Hsa)
- Igf2 (insulin-like growth factor 2): marker via orthology, IEA based on IGF2 (Hsa)
- Kir3dl1 (killer cell immunoglobulin-like receptor, three domains, long cytoplasmic tail, 1): implicated via orthology, IEA based on KIR2DL1 (Hsa); IEA based on KIR3DS1 (Hsa)
- Kir3dl2 (killer cell immunoglobulin-like receptor, three domains, long cytoplasmic tail, 2): implicated via orthology, IEA based on KIR2DL1 (Hsa); IEA based on KIR3DS1 (Hsa)
- Klrk1 (killer cell lectin-like receptor subfamily K, member 1): marker via orthology, IEA based on KLRK1 (Hsa)
- Ncr1 (natural cytotoxicity triggering receptor 1): marker via orthology, IEA based on NCR1 (Hsa)
- Ncr3-ps (natural cytotoxicity triggering receptor 3, pseudogene): marker via orthology, IEA based on NCR3 (Hsa)
- Tnf (tumor necrosis factor): marker via orthology, IEA based on TNF (Hsa)
- Tnfrsf1a (tumor necrosis factor receptor superfamily, member 1a): marker via orthology, IEA based on TNFRSF1A (Hsa)
- Tnfrsf1b (tumor necrosis factor receptor superfamily, member 1b): marker via orthology, IEA based on TNFRSF1B (Hsa)
